GO term: interleukin-7 receptor binding
Species: Mus musculus
Database: Gene Ontology annotations
Description: Binding to an interleukin-7 receptor.
Identifier: GO:0005139
Parent terms: is a cytokine receptor binding; is a growth factor receptor binding
Aspect: molecular function
Evidence codes: IBA biological aspect of ancestor; IEA electronic annotation; ISO sequence orthology

Genes annotated directly (2):
- Il7 (interleukin 7): enables, IEA
- Tslp (thymic stromal lymphopoietin): enables, IBA; ISO
